U1 snRNA binding
Homo sapiens, Harmonizome dataset GO Molecular Function Annotations 2025

Interacting selectively and non-covalently with the U1 small nuclear RNA (U1 snRNA). (Gene Ontology, GO_0030619)

Link: http://amigo.geneontology.org/amigo/term/GO:0030619
Set type: molecular function
Association: gene-molecular function associations from curated gene annotations
Measurement: association by literature curation

Genes (8):
SNRPC SNRPB2 PRPF8 SNRPA ISG20 GEMIN5 COIL SNRNP70
